# Scleromyxedema

Organism: Homo sapiens
Source: Enrichr library Rare Diseases AutoRIF Gene Lists
Set type: genes associated with a disease
Resource: https://amp.pharm.mssm.edu/geneshot/

Genes (28):
- CD68 (CD68 molecule)
- CD44 (CD44 molecule (IN blood group))
- NODAL (nodal growth differentiation factor)
- RAN (RAN, member RAS oncogene family)
- CHST11 (carbohydrate sulfotransferase 11)
- ITCH (itchy E3 ubiquitin protein ligase)
- FGFR1 (fibroblast growth factor receptor 1)
- CDA (cytidine deaminase)
- CD4 (CD4 molecule)
- IL13 (interleukin 13)
- NSF (N-ethylmaleimide sensitive factor, vesicle fusing ATPase)
- CHIA (chitinase acidic)
- MAL (mal, T cell differentiation protein (MAL blood group))
- TANK (TRAF family member associated NFKB activator)
- POMC (proopiomelanocortin)
- ACR (acrosin)
- SCT (secretin)
- FGF2 (fibroblast growth factor 2)
- LAT (linker for activation of T cells)
- NOTO (notochord homeobox)
- TG (thyroglobulin)
- TGFB1 (transforming growth factor beta 1)
- ANG (angiogenin)
- TNF (tumor necrosis factor)
- CEACAM5 (CEA cell adhesion molecule 5)
- CD34 (CD34 molecule)
- PTH (parathyroid hormone)
- MARCO (macrophage receptor with collagenous structure)
